8-cell embryo Ce
Caenorhabditis elegans, WormBase development annotations

~50 min after first cleavage at 20 Centigrade.  Contains 8 cells.

Identifier: WBls:0000071
Parent terms: is a occurrent; is a C. elegans life stage occurring during blastula embryo; part of blastula embryo Ce

Genes expressed at this stage (3):
- mom-2 (Protein mom-2): WBPaper00050597
- sdn-1 (Syndecan;putative syndecan): WBPaper00045926
- set-13 (SET domain-containing protein): WBPaper00064543
